# 'de novo' UMP biosynthetic process

Organism: Drosophila melanogaster
Source: Gene Ontology annotations
Aspect: biological process
Evidence codes: IEA electronic annotation

The chemical reactions and pathways resulting in the formation of UMP, uridine monophosphate, starting with the synthesis of (S)-dihydroorotate from bicarbonate; UMP biosynthesis may either occur via reduction by quinone, NAD+ or oxygen.

Genes annotated directly: involved in, IEA (4):
- Dhod (Dihydroorotate dehydrogenase)
- r (rudimentary)
- r-l (rudimentary-like)
- su(r) (suppressor of rudimentary)

Identifier: GO:0044205
Synonyms: 'de novo' UMP biosynthesis
Parent terms: is a UMP biosynthetic process
